NR4A3 (nuclear receptor subfamily 4 group A member 3)
Homo sapiens, ChEA3 tissue library, skin

Content: genes co-expressed with the factor in samples of this tissue

Co-expressed genes (300):
NR4A2, NR4A1, ADAMTS9, ZNF331, CSRP3, CASQ2, MB, PPP1R3A, SMPX, SOCS3, TNNT3, LMOD2, NRAP, KLHL41, TNNC2, TCAP, SLN, XIRP1, NEB, AMPD1, MYOT, MYF6, KLHL40, ACTN2, AMY1C,
COX6A2, MYBPC2, ACTA1, TNNC1, MYH7, ZG16B, CRISP3, ATP2A1, CKM, FDCSP, MEDAG, CRNN, MUC7, TCN1, NAMPT, MYBPC1, C6orf58, MUC5B, BPIFB2, STATH, PDLIM3, MYL1, ODAM, PIGR, KRT4,
MYH2, MYL2, CMYA5, MYOM1, DMBT1, HJV, LYZ, DES, SMYD1, LONRF3, CASQ1, TTN, TRIM54, TMPRSS11A, CACNA1S, PLA2G2A, XIRP2, BTG2, TRDN, SLC25A25, MYOZ1, FAM3D, GPR42, SMTNL1, TMPRSS11B,
PRR4, PYGM, KRT13, EIF2AK3, MUC21, ZFP36, NDEL1, RASD1, STX11, RP11-766F14.2, SLC12A2, ENO3, CSRNP1, ADAMTS4, TXLNB, PPP1R1A, GPR183, MYO18B, STAC3, PIRT, PIP, CTNNA3, AC000111.4, FBP2, PLN,
DUSP26, SYNM, C11orf96, CTB-79E8.3, PFKFB3, LMAN1L, GBP6, AZGP1, ZRANB1, TSPYL2, TNNI2, RBM17P4, RP1-69E11.3, DUSP2, PALMD, STYXL2, LRRC31, RAP1BP2, HAS1, NTRK2, ADIPOQ, DHRS7C, SPTB, NFIL3, SDHDP2,
RPL4P6, EGR2, APOLD1, PPARGC1A, RP11-689E3.2, SH3BP5, TRARG1, SORBS1, RP11-727A23.8, RP11-730B22.1, NRARP, PLIN1, TAMALIN, KCNA5, GPD1, CHD1, PDE4D, MYBPH, SYF2P1, SLC9A2, RPL13AP5, DCD, SLED1, MTATP6P29, CLIC5,
MAP3K8, PPP1R12B, GOLGB1, AOC3, ATF3, CIDEC, CFTR, MGP, LRRC26, PLA2R1, NXPE2, MGAM2, SAMSN1, NEFHP1, KDM6B, ATP6V0A4, ELF5, RP11-248J23.7, GGTA1P, SVIL, CA3, SGK1, PCM1, SOX17, NEFH,
CD83, TNNT1, FOSB, ITPR2, ISM1, ARPP21, CNN2P3, C10orf71, PIM3, CD36, MYOM3, MYH11, ANKRD23, CRYBG3, THBD, HDC, CCL28, RP11-384A12.1, CA6, MNDA, FAM107A, MAP4K2, ITPR1, RUFY3, SNRK,
SYNE2, RANBP2, UTRN, ANKRD36C, TMPRSS11E, SIK2, TNNI1, RP11-762H8.2, SPINK5, INA, PEBP4, AC006033.22, A2M, TRIB1, TC2N, PARM1, LDB3, JCHAIN, SLC25A35, NPY6RP, SERPINB11, NEK3, PLCL1, PPP1R1B, ELAPOR1,
AGR2, GOLGA4, PELI1, GNB3, SECISBP2L, CREM, AGBL1, FNDC5, TRBV3-2, SRL, CH25H, SPARCL1, CCDC186, TMEM132C, RNF19A, NOSTRIN, PAX1, JUNB, CKMT2, PGAM2, RP11-480I12.2, ACACB, RAPGEF5, LY75-CD302, NEDD9,
KRT2, PDK3, ELF1, FFAR3, TRPS1, GPAM, KRT71, FMO2, ASB5, DMD, MAOB, CTD-2200P10.1, ZC3H12A, RIMS1, CHMP1B, CPEB4, CH507-42P11.8, MEF2C, ANGPTL1, CHI3L2, VN1R33P, KLF9, GCOM1, KRT26, TTC21A,
ATP5PDP4, ENPEP, SGCG, AKAP9, SPRR3, RPL39P3, TGM3, FABP9, HSPA1A, LGALS9DP, CTSG, ABRA, TF, LTF, HRC, ZNF197, APOBEC2, USP17L1, SPRN, ANK2, HEPN1, BHLHE40, RORC, AKAP13, CILP
